negative regulation of D-glucose import across plasma membrane
Xenopus tropicalis, Gene Ontology annotations

Any process that stops, prevents, or reduces the frequency, rate or extent of the import of the hexose monosaccharide glucose into a cell.

Identifier: GO:0046325
Synonyms: down regulation of glucose import; down-regulation of glucose import; downregulation of glucose import; negative regulation of glucose import; negative regulation of glucose uptake
Parent terms: is a negative regulation of D-glucose transmembrane transport; is a regulation of D-glucose import across plasma membrane
Regulates: negatively regulates D-glucose import across plasma membrane
Aspect: biological process
Evidence codes: IBA biological aspect of ancestor; IEA electronic annotation

Genes annotated directly (2):
- appl2 (adaptor protein, phosphotyrosine interacting with PH domain and leucine zipper 2): acts upstream of or within, IEA
- pid1 (phosphotyrosine interaction domain containing 1): acts upstream of or within, IEA | involved in, IBA
